Transcription factor: Dhpr (Dihydropteridine reductase)
Species: Drosophila melanogaster
Database: TFLink, small- and large-scale evidence

Targets (1):
Fbp1
